# Abnormal Pericardium Morphology MP:0000288

Organism: Mus musculus
Source: Enrichr library MGI Mammalian Phenotype Level 4 2024
Set type: genes associated with a phenotype
Resource: http://www.informatics.jax.org/

Genes (35):
- Fitm2 (fat storage-inducing transmembrane protein 2)
- Scrib (scribbled planar cell polarity)
- Hspg2 (perlecan (heparan sulfate proteoglycan 2))
- Cd36 (CD36 molecule)
- Asb2 (ankyrin repeat and SOCS box-containing 2)
- Rxra (retinoid X receptor alpha)
- Alg10 (ALG10 alpha-1,2-glucosyltransferase)
- Smo (smoothened, frizzled class receptor)
- Zmym2 (zinc finger, MYM-type 2)
- Diaph3 (diaphanous related formin 3)
- Grhl2 (grainyhead like transcription factor 2)
- Ctbp2 (C-terminal binding protein 2)
- Hsd17b7 (hydroxysteroid (17-beta) dehydrogenase 7)
- Ift54 (intraflagellar transport 54)
- Tek (TEK receptor tyrosine kinase)
- Gli3 (GLI-Kruppel family member GLI3)
- Bloc1s2 (biogenesis of lysosomal organelles complex-1, subunit 2)
- Sass6 (SAS-6 centriolar assembly protein)
- Ift172 (intraflagellar transport 172)
- Krit1 (KRIT1, ankyrin repeat containing)
- Dlx3 (distal-less homeobox 3)
- Myh10 (myosin, heavy polypeptide 10, non-muscle)
- Gjc1 (gap junction protein, gamma 1)
- Memo1 (mediator of cell motility 1)
- Ptpn12 (protein tyrosine phosphatase, non-receptor type 12)
- Cep83 (centrosomal protein 83)
- Cep41 (centrosomal protein 41)
- Tmem100 (transmembrane protein 100)
- Nr6a1 (nuclear receptor subfamily 6, group A, member 1)
- Pkdcc (protein kinase domain containing, cytoplasmic)
- Cul5 (cullin 5)
- Plod3 (procollagen-lysine, 2-oxoglutarate 5-dioxygenase 3)
- Uqcc3 (ubiquinol-cytochrome c reductase complex assembly factor 3)
- Pigq (phosphatidylinositol glycan anchor biosynthesis, class Q)
- Hif1a (hypoxia inducible factor 1, alpha subunit)
